Relations of Homo sapiens MIR769 in curated interaction databases, through Pathway Commons

MIR769 interacts with AGO2 (BioGRID) [PMID 31957155].